# EIF3B

Organism: Homo sapiens
Source: miEAA, NPInter precursor

microRNAs (5):
- hsa-mir-222
- hsa-mir-148a
- hsa-mir-196a-2
- hsa-mir-148b
- hsa-mir-216b
